Organism: Homo sapiens
Source: ChEA3 tissue library, circulatory
Content: genes co-expressed with the factor in samples of this tissue

Co-expressed genes (300):
CACTIN POLRMT FPGS FBXW5 DHX30 RNF31 AXIN1 MTCH1 CTDP1 TBL3 LRRC14 E4F1 ELAC2 LRWD1 SCRIB ZNF672 DNAJC5 KIF1C PEX10 SNAP47 ARMC5 SPATA2L PPP6R2 DUS3L GPS1
NLE1 ZNF696 CAPN15 NELFB EDC4 PPAN IRF2BP1 DAPK3 ZNF787 NPLOC4 ZNF282 ESS2 PLEKHM2 XAB2 THOP1 CDC34 PHRF1 DHX34 CAPN10 ACTL10 RPUSD1 UCKL1 MBD3 MYO1C INTS1
OVCA2 HGS RPUSD2 HPS6 FZR1 ZNF205 PTDSS2 COQ9 TRABD SLX9 WDR18 USP19 MACROD1 SENP3 ARMC6 TNIP2 TPRN LRFN4 TRMT1 DOHH CLUH BRPF1 TSSC4 DDX49 FBXO31
FBXL14 NUBP2 TUBGCP2 FASTKD4 PRMT1 PPP4C SLC52A2 NR2F6 THAP4 TAF6L INTS5 KATNB1 RNF123 PAOX ST3GAL3 ZBTB48 ENDOG SMG5 TSNARE1 TRAP1 PPP1R26 CEP131 DVL1 SELENOO SCO2
MIIP CENPB SLC66A2 PPP1R37 ATG4B ZBTB42 ZNF768 TMEM250 STK11 TPGS1 STUB1 MCAT CSNK1G2 RITA1 SLC4A2 ZBTB17 PSMD3 FLYWCH1 SLC27A4 TRIM28 BRF1 HSF1 NADK PTGES2 RPS6KA4
RABEP2 TMEM102 PNKP GNB1L SGTA DUS1L NEURL4 ZNF653 FLII UBL4A MAP2K2 NDUFV1 ZNF316 MIGA2 NSMF RBM10 ACADS MPG RTEL1 PWWP2B CLTB IMPDH1 VPS4A ARRDC1 DGKZ
ATP13A2 PGAP6 GALK1 ZNF837 DHX16 GCAT DNAJA3 TAB1 GALE ABCF3 DDX54 ZNF598 INTS11 RBM42 ARHGEF18 SLC66A1 MAF1 EIF3G ZNHIT2 KIAA2013 ELMO3 CPTP AARS2 PHC2 MYBBP1A
UNC45A VARS1 ANTKMT UBE2J2 TWF2 RANGAP1 TMEM121 DDX28 TYK2 PPP2R1A CCNQ USP5 SSNA1 CORO1B UCK1 PANK4 SLC25A1P5 HACL2 KTI12 TBCD CCM2 TRMT2A BCAT2 PLEKHJ1 SART1
UQCRC1 NFKBIL1 GTPBP6 MRPL38 ZNF446 B4GALT2 ZFTRAF1 RNF25 PUF60 LRSAM1 ARHGAP39 FSD1 WDR46 CDC37 ZNF335 TRIM11 RNF40 FCSK SMARCD2 GFER LLGL1 SCYL1 SIRT6 C8orf82 POLG
GRK6 ANAPC2 TARBP2 IRAK1 GET4 RAC3 GAS2L1 SPR L3MBTL2 RPTOR KLHL25 RP11-343C2.11 APBB1 SPOUT1 AAMP FASTK B3GALT6 CFAP410 ABHD16B AKAP8L LRRC45 RBM38 OGFR C1orf159 FBXO17
NOC4L SBNO2 RGS19 FRMD8 STRN4 ENKD1 QTRT1 RNF126 PPP1R16A MAP3K10 MED16 CCDC22 AP5Z1 C19orf47 RCC1L COPE DNM2 PRICKLE3 PKN1 EIF3B CC2D1B BRAT1 PPP5C BSG KEAP1
GIPC1 CEP170B ARFRP1 OGFOD3 BRMS1 WRAP73 ZGPAT ST6GALNAC4 MON1A FADD MAP7D1 ZNF668 RPS6KB2 STOML2 REXO4 BOP1 TTC38 NCLN RNF220 UPF1 SPINDOC TRIP10 TMEM161A TIGD5 ASB6

Transcription factor: ESRRA (estrogen related receptor alpha)
